Disease: autosomal recessive limb-girdle muscular dystrophy type 2L
Species: Homo sapiens
Database: GenCC gene-disease validity submissions
Identifier: MONDO:0012652

Genes (1):
- ANO5 (anoctamin 5): strong (autosomal recessive, Labcorp Genetics (formerly Invitae)) PMID:114459 PMID:21186264; supportive (autosomal recessive, Orphanet) PMID:20301582; strong (autosomal recessive, PanelApp Australia) PMID:23047743 PMID:25891276
